GO term: intracellular membraneless organelle
Species: Danio rerio
Database: Gene Ontology annotations
Description: Organized structure of distinctive morphology and function, not bounded by a lipid bilayer membrane and occurring within the cell. Includes ribosomes, the cytoskeleton and chromosomes.
Identifier: GO:0043232
Synonyms: intracellular non-membrane-bounded organelle; intracellular non-membrane-enclosed organelle
Parent terms: is a membraneless organelle; is a intracellular organelle
Child terms with annotated genes: kinetochore (42); chromosome (605); nucleolus (215); lipid droplet (35); centriole (65); aster (1); spindle (141); ribosome (69); cytoskeleton (1116); chromocenter (1); nuclear body (139); mitochondrial cloud (1); proteasome storage granule (1); ribonucleoprotein granule (194); nematocyst (1); mitochondrial nucleoid (10); contractile muscle fiber (104); deuterosome (2); postsynaptic specialization, intracellular component (2); dynein axonemal particle (12)
Aspect: cellular component
Further genes annotated only to more specific terms: 2202
Evidence codes: ISS sequence or structural similarity

Genes annotated directly (1):
- fxr1 (FMR1 autosomal homolog 1): is active in, ISS
